# smad5

Organism: Homo sapiens
Source: Harmonizome dataset GeneRIF Biological Term Annotations
Set type: biological term
Association: gene-biological term associations from literature-supported statements describing functions of genes
Measurement: association by literature curation

SMAD family member 5. The protein encoded by this gene is involved in the transforming growth factor beta signaling pathway that results in an inhibition of the proliferation of hematopoietic progenitor cells. The encoded protein is activated by bone morphogenetic proteins type 1 receptor kinase, and may be involved in cancer. Alternative splicing results in multiple transcript variants. [provided by RefSeq, Feb 2014] (NCBI Entrez Gene Database, 4090)

Genes (17):
ACVR1 BMP2 BMP4 BMPR1A BMPR1B BMPR2 CD44 HGS ITGAV ITGB1 ITGB3 MAPK14 MIR155 RUNX2 SMAD1 SMAD5 SMAD7
